GO term: hedgehog family protein binding
Species: Xenopus tropicalis
Database: Gene Ontology annotations
Description: Binding to a member of the hedgehog protein family, signaling proteins involved in development.
Identifier: GO:0097108
Parent terms: is a protein binding
Aspect: molecular function
Evidence codes: IBA biological aspect of ancestor

Genes annotated directly (2):
- ptch1 (patched 1): enables, IBA
- ptch2 (patched 2): enables, IBA
